Transcription factor: EPAS1 (endothelial PAS domain protein 1)
Species: Homo sapiens
Database: ChEA3 tissue library, liver
Content: genes co-expressed with the factor in samples of this tissue

Co-expressed genes (300):
ADAMTS18, LBX1, RAX, APLN, TXNDC5, LAMA4, DCHS1, CRIM1, MMRN1, AKAP12, ADGRG6, BHLHE23, HOXA11, VWF, ACVRL1, RPS20P31, MMRN2, HOXA10, GLCE, EGFL7, EPB41L3, SASH1, HOXA9, R3HDM2P1, TINAGL1,
VEGFC, UNCX, FEZF1, FLT1, HSPD1P16, PLOD2, PECAM1, CNTNAP3, OLIG2, SLC32A1, PAX3, RBM17P3, NEUROG2, CCDC140, CRYBG3, CDH5, HOXA5, CAV1, PLXNA2, CH17-296N19.1, CCNY, PCDH10, LOX, ECE1, EFEMP1,
EDN1, HOXD8, EHD4, ARHGAP31, HOXD11, RP11-331F4.4, DNAH11, EPHA8, SNAPC1, AFAP1, MYCT1, CAVIN1, MYH9, RP11-460B17.1, LATS2, KBTBD11-OT1, RAI14, SERPINE1, HOXA6, CNTNAP3B, SPOCK1, FLNB, MYOF, LOXL2, MCAM,
SHE, PTX3, RPEP1, KLHL4, TEK, CALCRL, TIE1, TMEM158, THBS1, HOXD3, BCAR1, ECSCR, FGD5, NKX6-1, EMCN, MYO5A, SMURF2, ARSJ, RP11-57K17.1, FAM43A, TRAM2, RGS5, SLFN11, RP11-561N12.8, TRIO,
KSR2, HSPG2, SNRK, RP11-298A10.2, GALNT1, PTPRB, RP11-216N14.10, TLR4, KCNAB1, RIC1, FAM107A, BMX, DNAH8, PREX2, GATA2, POGLUT3, CD93, HOXB4, HOXA7, RELL1, DLC1, ULBP1, ARHGAP24, BMP6, CLEC14A,
TUBB6, PLXNA4, DDX55P1, ADGRL4, INSM1, SNX18, PNMA2, PROCR, SOX7, CYP26C1, SLC7A11, GALNT15, CEP170, SEPTIN10, BMAL2, METRNL, OR2BH1P, ZNF355P, PDLIM5, RASIP1, HHIP, AC092664.1, BMPR2, SHROOM4, FRMPD4,
TGM2, GNG12, NXN, TRPC4, RP11-460N11.2, NRP1, EXT1, SPACDR, EBF2, GNA11, HTR1B, ELAPOR2, SERPINB9, LRRC8C, GPR176, PALM2AKAP2, ARAP3, TAS2R42, ZMAT3, ARHGEF10, PPM1F, APCDD1L, ACTN1, WSCD1, IRX4,
RPS6KA2, SYNPO, CD59, SLC2A3P2, ARHGEF28, WWC2, SNTB2, PITRM1, ALKBH5, CNTNAP3P2, TNFRSF10D, ITPR2, PTPN14, DUSP6, HCRTR1, FKBP14, HOXD10, HSPA12B, WDFY1, TBC1D12, RAB8B, ATL3, CDC50A, AKT3, LRCH2,
FLNA, FERMT2, PTGFRN, POFUT4, VWFP1, BPNT2, ERG, MESTP3, DESI2, PARVA, EOGT, MEF2A, ADAM9, CTC-320C6.1, CCDC188, SERPINB2, GPR161, P3H3, COL13A1, MSRB3, MGARP, RP11-390P2.2, MB21D2, SNX25, PFKP,
NKX3-2, AXL, FNDC3B, NAV1, SLC6A6, CYFIP1, ROBO4, AC079112.1, TGFBR2, EDIL3, MEST, APBB2, SLC9C2, CLIC4, IGKV1OR-2, NFIB, RP11-474D14.2, CACNA2D1, SCN8A, BNIP3P4, MTMR12, YES1, HOXD13, KLHL20, MEGF6,
MTMR10, JCAD, BCR, DHH, FSTL1, PLEKHG5, KIAA1549L, HYI, CCN2, CDCA4P1, SEC23A, CLDN11, SEC24D, DPYSL2, LAMC1, IFNE, HDLBP, S1PR3, AHNAK, ADAMTS7, ITGA5, SWAP70, SH3RF3, NOMO3, HRH1,
TGFB1I1, RP5-979D14.1, ABCA3, SYNJ2, CALU, NUTF2P5, TCAF2, ANKRD50, TNPO1, CTBP2P8, FJX1, DNASE1L1, LUZP1, ADAMTSL1, TMX3, ABL1, COL8A2, LMAN1, SLFN12, RBMS2, DOCK4, WFDC13, RGS7BP, AFAP1L1, FBLIM1
